# Connecting tubule cells, Kidney

Organism: Homo sapiens
Source: ScType database
Tissue: Kidney

Expressed markers (5):
CALB1, ATP6V1B1, TRPV5, SLC8A1, FXYD2
